Organism: Homo sapiens
Source: Harmonizome dataset GO Biological Process Annotations 2023
Set type: biological process
Association: gene-biological process associations from curated gene annotations
Measurement: association by literature curation

Genes (7):
NOTCH2, MFNG, LFNG, DOCK10, DOCK11, PTK2B, DLL1

Gene set: marginal zone B cell differentiation
The process in which a B cell in the spleen acquires the specialized features of a marginal zone B cell. Marginal zone B cells are localized in a distinct anatomical region of the spleen that represents the major antigen-filtering and scavenging area (by specialized macrophages resident there). It appears that they are preselected to express a BCR repertoire similar to B-1 B cells, biased toward bacterial cell wall constituents and senescent self-components (such as oxidized LDL). (Gene Ontology, GO_0002315)
Link: http://amigo.geneontology.org/amigo/term/GO_0002315
